microRNA: cfa-miR-8836
Species: Canis lupus familiaris
Database: miRDB v6.0
Method: targets predicted by MirTarget, scored from 50 to 100; a score above 80 is most likely real

Predicted targets, score 80 to 90 (75):
ADCK1 AMMECR1L ANGEL1 ARF3 ATAT1 ATXN10 BRK1 C4H5orf22 CCDC71 CCNY CHIC2 CLDND1 CLIC5 CTSC CXCL14 DET1 DISP2 DLA-DRB1 DRD1 DUSP14 DYNLL1 EIF3J ESRRG EXPH5 FAM135A
GLG1 GPR4 GRIA3 GSS HHIP INO80D JPH4 LARP1 LRP10 LRRC74B LUZP1 MAP4K2 MAPRE3 MKS1 MMP14 MTCL2 MTF1 MTMR3 NCAM1 NEUROD6 NEXN ORMDL2 OSTN PALM2AKAP2 PAPPA2
PEX2 PGK2 PHF24 PLCXD3 PROSER2 PRRT1 PSEN2 SAMTOR SCN4B SH3RF1 SHPRH SOWAHB SUMO1 TAPT1 TM2D1 TMEM52B TPGS2 TRIM63 TSEN15 TSPYL1 TTPAL TXLNA ZNF106 ZNF157 ZNF609

Predicted targets, score 90 to 100 (27):
URM1 BRCA2 HSD17B13 TMED6 SH3PXD2A SENP8 STYX DCAF8 TTLL1 CREBRF SLC66A3 MCFD2 ICMT MAP3K13 LETMD1 OPN3 PDCL3 ARCN1 ATXN7L3 XPR1 BTRC AHCYL1 CLEC4O SEC14L5 TMEM138
MLF2 STIM2

Transcript models since retired from RefSeq, score 80 or more (179):
XM_005624183, XM_538105, XM_014111698, XM_014116347, XM_014115982, XM_005634538, XM_014112648, XM_005619503, XM_014106281, XM_014111185, XM_003431476, XM_014110671, XM_005617145, XM_014114690, XM_014111189, XM_014120957, XM_014116341, XM_014106957, XM_005639713, XM_005620341, XM_005625990, XM_014115412, XM_014110669, XM_014106875, XM_005624178,
XM_005628693, XM_005617469, XM_014113443, XM_005640572, XM_005616936, XM_014111184, XM_014110375, XM_005623712, XM_014116482, XM_014116719, XM_014116343, XM_005620340, XM_014110766, XM_014107325, XM_014111558, XM_014111190, XM_014122683, XM_005624179, XM_014111020, XM_005621640, XM_014113441, XM_014116757, XM_844879, XM_005634537, XM_014107324,
XM_014113121, XM_014116350, XM_014116837, XM_547575, XM_014111188, XM_846038, XM_005641560, XM_005619496, XM_005631964, XM_014111194, XM_005631669, XM_005619491, XM_005619195, XM_014116349, XM_537140, XM_014111181, XM_005620339, XM_534311, XM_005628793, XM_005619819, XM_014117135, XM_014111187, XM_014118900, XM_014111192, XM_014121790,
XM_005625383, XM_003434944, XM_005615489, XM_014114642, XM_005619495, XM_014115452, XM_014111947, XM_014111193, XM_014116342, XM_005629490, XM_014112623, XM_005634265, XM_005619494, XM_547140, XM_014110767, XM_005637933, XM_014106891, XM_014116092, XM_014116346, XM_014111191, XM_005635610, XM_014111701, XM_014118106, XM_014113122, XM_547162,
XM_014116340, XM_005624181, XM_014110768, XM_014119680, XM_005618554, XM_005623955, XM_014122671, XM_014111699, XM_536310, XM_014110769, XM_005619497, XM_005623694, XM_005630235, XM_005619319, XM_014113444, XM_005626251, XM_014119675, XM_014113241, XM_014116348, XM_005619492, XM_858595, XM_005624180, XM_014117785, XM_005620770, XM_003432258,
XM_014111182, XM_014112990, XM_005641561, XM_014111161, XM_014113083, XM_005639913, XM_014106743, XM_005621580, XM_014116345, XM_005639797, XM_005619500, XM_844872, XM_014111561, XM_014110376, XM_005618648, XM_014117298, XM_005635609, XM_014116339, XM_005619498, XM_014122670, XM_005639714, XM_014111186, XM_005620455, XM_014110672, XM_014113186,
XM_005624182, XM_014112974, XM_014118107, XM_005633268, XM_014119681, XM_005639796, XM_014110770, XM_005619502, XM_005629491, XM_014117121, XM_014108913, XM_014114811, XM_014108912, XM_005625384, XM_005619493, XM_014111183, XM_014115454, XM_005618348, XM_843366, XM_548231, XM_005623711, XM_014116351, XM_014110675, XM_014106366, XM_014110129,
XM_005641562, XM_014116344, XM_005620305, XM_014106481
